Compound: GSK1379754A
Species: Homo sapiens
Database: Probes & Drugs

Targets (9):
- AAK1 (AP2 associated kinase 1): inhibitor; biochemical pActivity 6.39
- ADCK1 (aarF domain containing kinase 1): inhibitor; biochemical pActivity 5.74
- IRAK3 (interleukin 1 receptor associated kinase 3): inhibitor; biochemical pActivity 6.43
- LIMK1 (LIM domain kinase 1): inhibitor; biochemical pActivity 5.74
- PIM3 (Pim-3 proto-oncogene, serine/threonine kinase): inhibitor; biochemical pActivity 5.83
- PIP4K2C (phosphatidylinositol-5-phosphate 4-kinase type 2 gamma): inhibitor; biochemical pActivity 5.68
- PKM (pyruvate kinase M1/2): inhibitor; biochemical pActivity 5.72
- RPS6KB1 (ribosomal protein S6 kinase B1): inhibitor; biochemical pActivity 5.74
- ULK3 (unc-51 like kinase 3): inhibitor; biochemical pActivity 5.86
